# SSSCA1

Organism: Homo sapiens
Source: Enrichr library BioPlex 2017
Set type: proteins that physically interact with the named protein or belong to its complex
Resource: http://bioplex.hms.harvard.edu/

Genes (68):
NPHP4, SPATS2, EML3, DPH1, RTEL1, DIP2A, ZBTB21, SUPT3H, SLTM, HERC2, DNAH14, FLII, GEMIN5, PI4K2B, CCDC85B, MTG1, TNKS, GTF2F1, PIF1, SMCR8, PPP1R13B, WDR76, MYO1D, LSM11, RELCH,
TBCCD1, RPL23, DDB2, RAPGEF6, ENDOG, FYTTD1, SNX33, EIF2A, TNIP2, KNSTRN, HROB, TIGD5, ARHGEF39, KLHL26, CDC20, RPUSD4, PLEKHA5, DTL, FAM120A, PUSL1, BBS10, RPS4X, SBF1, NEDD1, DDX28,
ZC3H3, CCDC85C, TNKS2, NIT1, RPUSD3, ICE2, ATAT1, PKN3, KRABD3, TASOR, CABLES2, MAP7, MAP7D1, CAMSAP3, ELP3, POC1A, PER1, SENP5
